Organism: Homo sapiens
Source: miEAA, miRPathDB GO Biological process mature

microRNAs (28):
- hsa-miR-34a-3p
- hsa-miR-4750-3p
- hsa-miR-125a-5p
- hsa-miR-21-5p
- hsa-miR-4531
- hsa-miR-30c-5p
- hsa-miR-26a-5p
- hsa-miR-126-3p
- hsa-miR-221-3p
- hsa-miR-223-3p
- hsa-miR-6795-5p
- hsa-miR-543
- hsa-miR-19a-3p
- hsa-miR-641
- hsa-miR-34a-5p
- hsa-miR-92a-3p
- hsa-miR-449a
- hsa-miR-125b-5p
- hsa-miR-3617-5p
- hsa-miR-25-3p
- hsa-miR-148a-3p
- hsa-miR-155-5p
- hsa-miR-193b-3p
- hsa-miR-505-5p
- hsa-miR-92a-1-5p
- hsa-miR-6887-5p
- hsa-miR-503-5p
- hsa-miR-935

microRNA set: cellular response to UV
